Organism: Xenopus tropicalis
Source: Alliance of Genome Resources disease annotations
Evidence codes: IEA electronic annotation

Associated genes (1):
- dpagt1 (dolichyl-phosphate (UDP-N-acetylglucosamine) N-acetylglucosaminephosphotransferase 1 (GlcNAc-1-P transferase)): implicated via orthology, IEA based on Alg7 (Dme), DPAGT1 (Hsa)

Disease: congenital disorder of glycosylation Ij
A congenital disorder of glycosylation I that is characterized by hypotonia, intractable seizures, developmental delay, microcephaly and severe fetal hypokinesia and has material basis in homozygous or compound heterozygous mutation in the DPAGT1 gene, which encodes UDP-GlcNAc:dolichyl-phosphate N-acetylglucosamine phosphotransferase, on chromosome 11q23.
Identifier: DOID:0080562
Synonyms: CDG1J; CDG Ij; CDGIj; congenital disorder of glycosylation 1j; congenital disorder of glycosylation type 1J; congenital disorder of glycosylation, type IJ
Parent terms: is a congenital disorder of glycosylation type I; is a autosomal recessive disease
